ZNF333 (zinc finger protein 333)
Homo sapiens, ChEA3, GTEx co-expression library

Content: the 300 genes whose expression follows the factor's most closely across GTEx samples

Co-expressed genes (300):
BCLAF3, DENND6A, MAML1, EPC1, SENP7, ZNF445, LRCH3, STAT5B, EZH1, CEP120, PCIF1, MECP2, MAP3K3, TRDMT1, ZNF783, CREBRF, ZNF136, PHIP, BTN2A1, POU2F1, SLC37A3, BICRAL, ZNF34, ZKSCAN8, EPC2,
EMSY, ZNF500, UNKL, FOXJ2, NRF1, MAU2, RICTOR, ADAMTS9-AS2, LENG8-AS1, FTX, HINT1, UHRF2, LINC01359, GK5, ZNF7, DBI, CCDC174, ZSWIM8-AS1, RSBN1, PHF2, BOD1L1, SRRM1, FAM13A-AS1, TRMT10B, PRDM5,
PELI2, INPP5B, ATP8B2, VPS13B, ING3, TMEM9B, CLCN3, KIN, TPCN2, SEPTIN7P2, ARNT, TRIM52, CRTC3, PMVK, PPIA, ZNF354C, ZNF767P, RASA2, SLC26A10P, CNTLN, ZNF347, KLF7, KAT8, CREBBP, RFXAP,
RSBN1L, LINC00173, LSM4, ANKRD36, ELF2, PMS2P3, PHC3, GUCA1B, IFFO1, TRUB2, ZNF496, ZNF337, SENP6, MSL1, FNIP1, ZNF354B, MRGPRF-AS1, ZNF397, NPFF, RNF146, LY6G5B, ZBTB37, GTF2IRD2, SH3BP5-AS1, SETDB1,
ATP6V1D, DICER1, GNRH1, LINC01772, ATP5MF, PHF12, PPM1D, GTF2IRD2B, COX16, ZNF343, LARS2, ATF7, EXOSC10, PAN3, ZNF512, PCNX1, TTC32, ZNF611, TIMM13, ZEB1-AS1, PRDX5, FHIP2A, GFOD3P, TUFM, MUS81,
PXN, CWF19L2, THOC5, WWC1, ZC3H6, TXNL4A, KIAA1614, OCIAD2, GSS, TMEM200B, TTC21B, MRPL27, CSGALNACT2, RXRB, SETD1B, ARPC5L, PCDHB18P, MCUR1, MAP3K2, ARV1, ZNF665, COA3, TUBGCP3, STARD9, ARID4A,
ERCC6L2, CPSF6, ZNF559, LATS1, NDFIP2, AP1S1, PDE6C, ZDHHC17, FAM162A, MED13L, THEM6, CCDC66, SMAD4, USP3, TMSB15B, MAP1LC3B2, PRPF3, FGFR1, TLCD1, KMT2A, BCORL1, ZYX, PARP16, FAM76B, FBXO11,
DNPH1, AGPAT3, NPHP3, GON4L, COX4I1, PIK3CA, CTDSPL2, CTC1, C9orf72, RBPJ, KLHDC1, PDZD11, MED12, DESI1, SUN1, ZNF263, NPEPL1, TSHZ3, SETBP1, JMJD1C, NDST2, ABHD17C, TRNAU1AP, UBR2, RPL32P3,
MTX2, PHF3, FBXL12, GATAD2B, KHNYN, CDAN1, GHITM, FARSA, LYST, NUP85, SMCHD1, CBR1, DHX38, MTCH2, COX6A1, ZNF660, MED23, CRTC2, CMAS, HECTD2, STIMATE, TAS2R14, ZNF224, KMT2E, CEP95,
ZNF182, RAD51-AS1, ARID4B, ZBED5, CEP44, PAXBP1, ZNF230, NPAS2, ZNF841, PCDHB12, RAPGEF6, TOMM22, TMX2, PRDX1, SKI, ZNF484, CALHM2, C1QBP, RC3H1, ARPC1A, TMEM141, SLC27A4, ZNF175, KCND1, PIK3R2,
STAG1, NUDT14, SPEN, DDR1, ASB16-AS1, NR2C1, SLC33A2, PCOLCE-AS1, SELENOH, RBM5, ZNF384, ZNF532, LRCH1, THUMPD2, TPI1, RASAL1, AP1B1, DPF2, PRR14, RBM33, TMEM260, NR2F2-AS1, SOX21-AS1, DYNLL1, TNRC18,
TBC1D2B, BNIP2, CASP12, PHF21A, CWC22, TAF1, BNC2, INTS11, TNRC6C, LRATD1, MED30, HSBP1, MED17, DVL3, NPR2, VENTX, RNPC3, GPATCH1, PTEN, ABTB1, KANSL1L, NHSL2, ACTN1-DT, ERMP1, TULP3
